# Shisa7

Organism: Mus musculus
Source: miEAA, miRTarBase mature

microRNAs (9):
- mmu-miR-34a-5p
- mmu-miR-34b-5p
- mmu-miR-34c-5p
- mmu-miR-425-5p
- mmu-miR-449a-5p
- mmu-miR-449b
- mmu-miR-449c-5p
- mmu-miR-709
- mmu-miR-758-3p
